Organism: Homo sapiens
Source: DisGeNET, all sources
Class: Laboratory Procedure

Score 0.1 to 0.3 (6):
ACADL PPID SLC22A4 SLC22A16 SLC16A9 MIR3936HG

Disease: Acylcarnitines measurement
UMLS: C0523446
